# Macrophage CL0000235

Organism: Homo sapiens
Source: Enrichr library Azimuth Cell Types 2021
Set type: marker genes of a cell type
Resource: https://azimuth.hubmapconsortium.org/

Genes (12):
ACP5 APOC1 C1QA C1QB CYP27A1 GPD1 ITGAX MARCO MSR1 OLR1 SLCO2B1 VSIG4
